Organism: Homo sapiens
Source: Gene Ontology annotations
Aspect: biological process
Evidence codes: IEA electronic annotation

Genes annotated directly (1):
- SLC34A1 (solute carrier family 34 member 1): involved in, IEA

GO term: positive regulation of phosphate transmembrane transport
Any process that activates or increases the frequency, rate or extent of phosphate transmembrane transport.
Identifier: GO:2000187
Synonyms: positive regulation of phosphate membrane transport
Parent terms: is a positive regulation of transmembrane transport; is a regulation of phosphate transmembrane transport
Regulates: positively regulates phosphate ion transmembrane transport
